# hsa-miR-648

Organism: Homo sapiens
Source: Harmonizome dataset TargetScan Predicted Conserved microRNA Targets
Set type: microRNA
Association: target gene-microRNA associations predicted using conserved miRNA seed sequences
Measurement: association by computational motif search

microRNA 648. microRNAs (miRNAs) are short (20-24 nt) non-coding RNAs that are involved in post-transcriptional regulation of gene expression in multicellular organisms by affecting both the stability and translation of mRNAs. miRNAs are transcribed by RNA polymerase II as part of capped and polyadenylated primary transcripts (pri-miRNAs) that can be either protein-coding or non-coding. The primary transcript is cleaved by the Drosha ribonuclease III enzyme to produce an approximately 70-nt stem-loop precursor miRNA (pre-miRNA), which is further cleaved by the cytoplasmic Dicer ribonuclease to generate the mature miRNA and antisense miRNA star (miRNA*) products. The mature miRNA is incorporated into a RNA-induced silencing complex (RISC), which recognizes target mRNAs through imperfect base pairing with the miRNA and most commonly results in translational inhibition or destabilization of the target mRNA. The RefSeq represents the predicted microRNA stem-loop. [provided by RefSeq, Sep 2009] (NCBI Entrez Gene Database, 693233)

Genes (181):
KIF13A, TXNDC17, HBP1, LRRC8A, ITSN2, SLC35F1, GPR173, BTBD7, RAB1A, CARMIL1, USP54, BACH2, ACTR2, TMPO, CDYL, PRR23B, CAB39, POGZ, WDR45B, PRKAR2B, RAB27B, CHD1, CASZ1, PLD5, MBD5,
FUT9, RFX7, USP34, THBS1, CSMD3, BCAR3, SYNPO2, PUM1, TBC1D12, FBXO32, RNF19B, SGCD, NOX4, IRX4, REEP3, MEIS1, GPM6A, RIMS3, NFAT5, HECTD1, CUL5, NOTCH2, SLC25A34, PRRX1, GALNT1,
MINAR1, IMPDH1, GRIA2, WIZ, FLRT2, ATAT1, RHEBL1, SLC16A2, RAB11A, SIX4, CALM1, IL1RAP, NEK9, ARFGEF1, NLK, RANBP10, MARCKS, MBNL1, NDN, PHLDA3, PPP1CC, NRARP, MYO16, PDSS2, PARP12,
EVI5L, SERP1, PRRT4, MASP1, WDFY2, RNF38, EMX2, PIANP, MAT2A, LAMP1, APPL2, RAB5B, RSPO2, BCL11A, DIP2A, KPNA4, CBL, DLC1, SV2A, ARL1, AFDN, EBF3, SPTBN4, SYNJ2, ARX,
STAM2, BHLHE41, GPR88, PATL1, ZNF654, RAB3IP, CALML4, MAF1, ARHGEF6, PXMP4, ADPRHL1, QKI, ARSJ, KCNK3, HMGB1, MEIS2, SERTAD2, PPFIA1, TACC2, TP53INP1, RLIM, PABIR1, GAB1, CTNNB1, ARL15,
TNKS, CENPP, RORA, SSR1, STX1B, ARL4C, CSMD1, CHRNE, TPM4, NCOR1, RGMA, IRAK1, BTG1, ARHGEF12, ANKRD40, LUZP1, SLC2A1, HMGA1, GPD1, LLGL2, PARD6B, PTCHD1, MBD6, CUX1, ONECUT2,
NUFIP2, PPP1R10, HDAC4, EPN1, GNB2, ZIC4, CPEB2, TIRAP, FOXK2, ENAH, INHBB, ABL2, ATXN1L, RREB1, UBN2, NEGR1, CPEB4, FRMPD4, EPM2AIP1, MAPK1IP1L, MMP16, TNRC18, SHANK2, CADM2, TAOK1,
SPRED1, CDK6, PURB, NXPH3, GATAD2B, BNC2

Link: http://www.targetscan.org/cgi-bin/targetscan/vert_70/targetscan.cgi?mirg=hsa-miR-648
